# Amido Phenyl Pyruvic Acid

Organism: Homo sapiens
Source: Probes & Drugs

Targets (7):
- C1S (complement C1s): biochemical pActivity 4.9
- F2 (coagulation factor II, thrombin): inhibitor; covalent; biochemical pActivity 5.4
- PLG (plasminogen): biochemical pActivity 4.9
- PRSS1 (serine protease 1): biochemical pActivity 5.0
- PRSS2 (serine protease 2): biochemical pActivity 5.0
- PRSS3 (serine protease 3): biochemical pActivity 5.0
- TPSB2 (tryptase beta 2): inhibitor; covalent
